Organism: Homo sapiens
Source: Harmonizome dataset CTD Gene-Disease Associations
Set type: disease
Association: gene-disease associations by manual literature curation
Measurement: association by literature curation

Genes (1):
- DPYS (dihydropyrimidinase)

Set: Dihydropyrimidinase Deficiency
Dihydropyrimidinase (DPD) deficiency is a very rare pyrimidine metabolism disorder with a variable clinical presentation including gastrointestinal manifestations (feeding problems, cyclic vomiting, gastroesophageal reflux, malabsorption with villous atrophy), hypotonia, intellectual deficit, seizures, and less frequently growth retardation, failure to thrive, microcephaly and autism. Asymptomatic cases are also reported. DPD deficiency increases the risk of 5-FU toxicity. (Orphanet Rare Disease Ontology, Orphanet_38874)
Link: http://ctdbase.org/detail.go?type=disease&acc=MESH:C562815
